GO term: L-amino-acid oxidase activity
Species: Bos taurus
Database: Gene Ontology annotations
Description: Catalysis of the reaction: an L-alpha-amino acid + H2O + O2 = a 2-oxocarboxylate + H2O2 + NH4+.
Identifier: GO:0001716
Parent terms: is a primary methylamine oxidase activity
Aspect: molecular function
Evidence codes: IBA biological aspect of ancestor; IEA electronic annotation

Genes annotated directly (2):
- F1MZA0: enables, IEA; IBA
- IL4I1 (interleukin 4 induced 1): enables, IEA; IBA
